Organism: Drosophila melanogaster
Source: Alliance of Genome Resources curated wild-type expression

Genes expressed here (1):
- lms (lateral muscles scarcer): (embryonic stage 17, RNA in situ) PMID:21179520; (embryonic stage 16, RNA in situ) PMID:21179520; 1 more

Structure: muscle cell of prothoracic ventral transverse muscle 1
Any muscle cell (FBbt:00005074) that is part of some prothoracic ventral transverse muscle 1 (FBbt:00058340).
Identifier: FBbt:00000509
Synonyms: VT1 cell
Parent terms: is a ventral transverse muscle cell; is a hypodermal muscle cell of prothorax; is a larval external muscle cell; part of prothoracic ventral transverse muscle 1
